Nephrotic syndrome idiopathic steroid-resistant
Homo sapiens, Enrichr library Rare Diseases AutoRIF Gene Lists

Set type: genes associated with a disease
Resource: https://amp.pharm.mssm.edu/geneshot/

Genes (119):
KIT, MAGI2, COQ6, CHIA, PTH, TTPA, ESPN, CCL5, OCRL, CRB2, IL4, SMPD1, NUP107, APOB, SMARCAL1, EGFR, CD80, PPP3CA, GSTM1, PHB1, LMX1B, CYP3A4, SCD, TLR3, ACE,
HP, NPHS2, FAT1, PTPRO, LCAT, NPHS1, MAK, NOS3, BAD, LSS, FDPS, REN, CXCL8, CCL2, CD19, SYNPO, PLCE1, CD14, STS, TLR4, GDNF, IL10, CD4, APOL1, GSTP1,
SMPDL3B, HLA-DQB1, INF2, SRI, LCN2, CRP, STOM, RET, TGFB1, LAMB2, TF, BAX, INS, LSR, HLA-DQA1, IL13, HLA-DRB1, WT1, COQ2, ICAM1, COL4A3, GSTT1, HLA-B, VWF, AGA,
SRXN1, CYP3A5, TRPC6, ANGPTL4, TRPM2, CLC, ACTN4, VIP, C3, NUP133, HLA-DRA, COL4A4, THBD, VDR, APOE, ALB, A1BG, CLCN5, NEIL1, CD2AP, MYO1E, POLE, ABCB1, MELK, IL6,
PDSS2, HLA-A, TG, SCO1, SERPINE1, COL4A5, MIF, C2, CPM, CDC42, NR3C1, DGKE, RAC1, TNF, FOXP3, CUBN, COQ8B, POMC, KY
